Organism: Caenorhabditis elegans
Source: Alliance of Genome Resources curated wild-type expression (part 18 of 18)
Further genes annotated only to more specific terms: 1231

Genes expressed here, continued:
- F27D4.6: (L1 larva Ce, in situ reporter) PMID:17244357; (adult Ce, in situ reporter) PMID:17244357; 3 more
- abts-2 (Bicarbonate transporter-like transmembrane domain-containing protein): (adult Ce, in situ reporter) PMID:15338614; (larva Ce, in situ reporter) PMID:15338614
- sorf-2 (Suppressor of organelle fusion 2): (Nematoda Life Stage, in situ reporter) PMID:26783301
- srgp-1: (L4 larva Ce, in situ reporter) PMID:21170032; (L3 larva Ce, in situ reporter) PMID:21170032; 9 more
- dct-13: (embryo Ce, in situ reporter) PMID:17244357; (L3 larva Ce, in situ reporter) PMID:17244357; 4 more
- pgp-9: (larva Ce, in situ reporter) PMID:15338614; (adult Ce, in situ reporter) PMID:15338614
- rgr-1: (adult Ce, in situ reporter) PMID:15338614; (embryo Ce, immunohistochemistry) PMID:12089139; 2 more
- nssp-59: (adult Ce, in situ reporter) PMID:21740898; (embryo Ce, in situ reporter) PMID:21740898; 4 more
- F46H5.4: (larva Ce, in situ reporter) PMID:15338614; (adult Ce, in situ reporter) PMID:15338614
- rcq-5 (ATP-dependent DNA helicase): (L4 larva Ce, in situ reporter) PMID:14642561; (comma embryo Ce, RNA in situ) PMID:14642561; 11 more
- unc-95: (Nematoda Life Stage, in situ reporter) PMID:15210732; (Nematoda Life Stage, in situ reporter) PMID:19211675; 1 more
- fan-1: (fully-elongated embryo Ce, in situ reporter) PMID:17244357; (L4 larva Ce, in situ reporter) PMID:17244357; 4 more
- rpl-11.2: (adult Ce, in situ reporter) PMID:15338614; (adult Ce, RNA in situ) PMID:15687263; 3 more
- kdin-1: (adult Ce, in situ reporter) PMID:15338614; (larva Ce, in situ reporter) PMID:15338614
- T01G1.2: (adult Ce, in situ reporter) PMID:15338614; (larva Ce, in situ reporter) PMID:15338614
- blos-9: (Nematoda Life Stage, in situ reporter) PMID:28823680
- phg-1: (L3 larva Ce, immunohistochemistry) PMID:11955608; (Nematoda Life Stage, immunohistochemistry) PMID:11955608; 17 more
- him-5: (Nematoda Life Stage, immunohistochemistry) PMID:22267496
- glt-4: (Nematoda Life Stage, in situ reporter) PMID:27151641
- snrp-200: (L2 larva Ce, in situ reporter) PMID:11997343; (L3 larva Ce, in situ reporter) PMID:11997343; 3 more
- ceh-91: (L4 larva Ce, in situ reporter) PMID:17244357; (embryo Ce, in situ reporter) PMID:17244357; 6 more
- etfa-1: (adult Ce, in situ reporter) PMID:15338614; (larva Ce, in situ reporter) PMID:15338614
- nhr-50 (Nuclear receptor domain-containing protein): (adult Ce, in situ reporter) PMID:15338614; (larva Ce, in situ reporter) PMID:15338614
- mir-61 (ncRNA): (L2 larva Ce, northern) PMID:12672692; (L4 larva Ce, northern) PMID:12672692; 20 more
- etr-1: (adult Ce, in situ reporter) PMID:21611156; (embryo Ce, immunohistochemistry) PMID:28648844; 3 more
- gpdh-2: (adult Ce, in situ reporter) PMID:15338614; (larva Ce, in situ reporter) PMID:15338614
- dyf-7: (adult Ce, in situ reporter) PMID:15338614; (Nematoda Life Stage, in situ reporter) PMID:30683663; 2 more
- Y75B8A.7: (larva Ce, in situ reporter) PMID:15338614; (adult Ce, in situ reporter) PMID:15338614
- rabi-1: (L4 larva Ce, in situ reporter) PMID:11997343; (L3 larva Ce, in situ reporter) PMID:11997343; 2 more
- kin-18: (adult Ce, in situ reporter) PMID:15338614; (larva Ce, in situ reporter) PMID:15338614
- lin-61: (L1 larva Ce, immunohistochemistry) PMID:17409073; (larva Ce, in situ reporter) PMID:22412383; 9 more
- mir-231: (L4 larva Ce, northern) PMID:12672692; (L1 larva Ce, northern) PMID:12672692; 12 more
- plc-1: (L4 larva Ce, in situ reporter) PMID:15355798; (adult Ce, in situ reporter) PMID:15338614; 2 more
- mei-2: (Nematoda Life Stage, in situ reporter) PMID:38329452; (postembryonic Ce, northern) PMID:10809666
- nhr-35 (Nuclear hormone receptor family member nhr-35): (L1 larva Ce, in situ reporter) PMID:17244357; (L1 larva Ce, in situ reporter) PMID:16777607; 10 more
- ceh-18: (L4 larva Ce, immunohistochemistry) PMID:7958868; (adult hermaphrodite Ce, immunohistochemistry) PMID:7958868; 6 more
- hrg-9: (Nematoda Life Stage, in situ reporter) PMID:36261532
- num-1: (adult Ce, in situ reporter) PMID:11997343; (adult Ce, in situ reporter) PMID:11134024; 14 more
- abt-4: (larva Ce, in situ reporter) PMID:15338614; (adult Ce, in situ reporter) PMID:15338614
- F40F8.1: (larva Ce, in situ reporter) PMID:15338614; (adult Ce, in situ reporter) PMID:15338614
- C45G9.10: (larva Ce, in situ reporter) PMID:15338614; (adult Ce, in situ reporter) PMID:15338614
- nhx-6: (Nematoda Life Stage, in situ reporter) PMID:12021279
- Y56A3A.6: (adult Ce, RNA in situ) PMID:16854972
- ttr-6: (Nematoda Life Stage, in situ reporter) PMID:21611156
- ttll-12: (larva Ce, in situ reporter) PMID:21611156; (larva Ce, in situ reporter) PMID:15338614; 3 more
- npl-4.2: (Nematoda Life Stage, in situ reporter) PMID:18728180
- mut-16: (L1 larva Ce, in situ reporter) PMID:22713602; (adult Ce, in situ reporter) PMID:22713602; 5 more
- vps-29: (Nematoda Life Stage, in situ reporter) PMID:20133524
- gem-1: (L1 larva Ce, in situ reporter) PMID:11997343; (L1 larva Ce, in situ reporter) PMID:19087963; 9 more
- tlf-1: (elongating embryo Ce, immunohistochemistry) PMID:11030350; (fully-elongated embryo Ce, immunohistochemistry) PMID:11030350; 4 more
- nlp-32: (larva Ce, in situ reporter) PMID:15338614
- enpl-1: (adult Ce, in situ reporter) PMID:15338614; (Nematoda Life Stage, expression assay) PMID:33037039; 1 more
- swsn-7: (larva Ce, in situ reporter) PMID:15338614; (all stages Ce, in situ reporter) PMID:24421384; 2 more
- F13E6.1: (adult Ce, in situ reporter) PMID:15338614; (larva Ce, in situ reporter) PMID:15338614
- ubc-1: (larva Ce, in situ reporter) PMID:15338614; (adult Ce, in situ reporter) PMID:15338614
- tag-196: (larva Ce, in situ reporter) PMID:15338614; (adult Ce, in situ reporter) PMID:15338614
- F36F2.1: (Nematoda Life Stage, in situ reporter) PMID:21611156; (larva Ce, in situ reporter) PMID:15338614; 1 more
- eif-3.H: (adult Ce, in situ reporter) PMID:15338614; (larva Ce, in situ reporter) PMID:15338614
- rpn-9: (adult Ce, in situ reporter) PMID:15338614; (larva Ce, in situ reporter) PMID:15338614
- acr-5: (adult Ce, in situ reporter) PMID:15338614; (adult Ce, in situ reporter) PMID:10557206; 7 more
- tmem-120: (larva Ce, in situ reporter) PMID:15338614; (adult Ce, in situ reporter) PMID:15338614
- R12C12.9: (Nematoda Life Stage, in situ reporter) PMID:16049479
- grd-7: (L1 larva Ce, in situ reporter) PMID:17076889; (L2 larva Ce, in situ reporter) PMID:17076889; 2 more
- itsn-1: (L1 larva Ce, in situ reporter) PMID:17942601; (L1 larva Ce, in situ reporter) PMID:18298590; 18 more
- larp-5: (Nematoda Life Stage, in situ reporter) PMID:25673135
- xbx-1: (Nematoda Life Stage, in situ reporter) PMID:12802075; (fully-elongated embryo Ce, in situ reporter) PMID:17244357; 6 more
- unc-23: (Nematoda Life Stage, in situ reporter) PMID:26435886; (1.5-fold embryo Ce, in situ reporter) PMID:26435886; 1 more
- sri-19: (adult Ce, in situ reporter) PMID:17848203; (L2 larva Ce, in situ reporter) PMID:17848203; 4 more
- bus-5: (embryo Ce, in situ reporter) PMID:27009306; (Nematoda Life Stage, in situ reporter) PMID:36911920
- hsp-90: (Nematoda Life Stage, in situ reporter) PMID:21980476; (adult Ce, in situ reporter) PMID:15338614; 19 more
- T09B4.8: (adult Ce, in situ reporter) PMID:15338614; (larva Ce, in situ reporter) PMID:15338614
- C05G5.1: (Nematoda Life Stage, in situ reporter) PMID:21611156; (adult Ce, in situ reporter) PMID:21611156; 3 more
- F37H8.5: (adult Ce, in situ reporter) PMID:15338614; (Nematoda Life Stage, in situ reporter) PMID:21611156; 1 more
- cnp-3: (L4 larva Ce, in situ reporter) PMID:18460897; (adult Ce, in situ reporter) PMID:18460897; 8 more
- Y57G11C.3 (Putative 6-phosphogluconolactonase): (Nematoda Life Stage, expression assay) PMID:32338603; (Nematoda Life Stage, in situ reporter) PMID:21611156
- nrf-6: (postembryonic Ce, in situ reporter) PMID:10488330
- vav-1: (adult Ce, in situ reporter) PMID:15338614; (larva Ce, in situ reporter) PMID:15338614; 1 more
- tiam-1 (DH domain-containing protein): (Nematoda Life Stage, in situ reporter) PMID:22570618; (embryo Ce, in situ reporter) PMID:22570618; 4 more
- nhl-1 (RING finger protein nhl-1;RING-type domain-containing protein): (adult Ce, in situ reporter) PMID:15338614; (larva Ce, in situ reporter) PMID:15338614
- flp-5: (Nematoda Life Stage, immunohistochemistry) PMID:12657671; (adult Ce, in situ reporter) PMID:15338614; 2 more
- smc-4: (larva Ce, in situ reporter) PMID:15338614; (Nematoda Life Stage, immunohistochemistry) PMID:11914278; 1 more
- rsp-6: (embryo Ce, in situ reporter) PMID:11997343; (embryo Ce, in situ reporter) PMID:10906451; 4 more
- cfap-36: (Nematoda Life Stage, in situ reporter) PMID:27930654
- vha-4: (all stages Ce, northern) PMID:9712884
- C09E7.8: (larva Ce, in situ reporter) PMID:15338614
- akt-2: (fully-elongated embryo Ce, in situ reporter) PMID:9716402; (postembryonic Ce, in situ reporter) PMID:9716402
- acl-6: (Nematoda Life Stage, in situ reporter) PMID:23572076
- ZK1067.4: (adult Ce, in situ reporter) PMID:15338614; (larva Ce, in situ reporter) PMID:15338614
- knl-1 (Outer kinetochore KNL1 complex subunit knl-1): (Nematoda Life Stage, immunohistochemistry) PMID:14522947; (Nematoda Life Stage, expression assay) PMID:38656792; 1 more
- bath-42: (adult Ce, in situ reporter) PMID:15338614
- phm-2: (Nematoda Life Stage, in situ reporter) PMID:30965033
- alh-7 (Succinate-semialdehyde dehydrogenase, mitochondrial): (adult Ce, in situ reporter) PMID:15338614; (larva Ce, in situ reporter) PMID:15338614
- flp-2: (Nematoda Life Stage, immunohistochemistry) PMID:12657671; (all stages Ce, RT-PCR) PMID:9685599
- nhr-57: (L3 larva Ce, in situ reporter) PMID:17244357; (embryo Ce, in situ reporter) PMID:17244357; 4 more
- ttx-7: (Nematoda Life Stage, in situ reporter) PMID:17158747
- osm-10: (postembryonic Ce, immunohistochemistry) PMID:10066248; (adult Ce, in situ reporter) PMID:15338614; 2 more
- glh-2: (all stages Ce, RNA in situ) PMID:8943022; (Nematoda Life Stage, immunohistochemistry) PMID:8943022
- srt-13: (larva Ce, in situ reporter) PMID:15338614
- era-1: (adult Ce, RNA in situ) PMID:16854972; (Nematoda Life Stage, in situ reporter) PMID:25821955
- cuti-1: (L3 larva Ce, in situ reporter) PMID:19357781; (L2 larva Ce, in situ reporter) PMID:19357781; 8 more
- srab-13 (Serpentine Receptor, class AB (Class A-like)): (adult Ce, in situ reporter) PMID:15338614; (larva Ce, in situ reporter) PMID:15338614
- mip-1: (Nematoda Life Stage, expression assay) PMID:34223818
- folt-1: (larva Ce, in situ reporter) PMID:15338614; (adult Ce, in situ reporter) PMID:15338614
- F54C8.7: (adult Ce, in situ reporter) PMID:15338614; (adult Ce, in situ reporter) PMID:21611156; 3 more
- xpf-1: (L2 larva Ce, northern) PMID:15336632; (L1 larva Ce, northern) PMID:15336632; 7 more
- itr-1: (Nematoda Life Stage, immunohistochemistry) PMID:15498499; (embryo Ce, immunohistochemistry) PMID:15498499; 2 more
- osr-1: (L3 larva Ce, in situ reporter) PMID:15166144; (larva Ce, in situ reporter) PMID:15338614; 5 more
- tofu-5: (Nematoda Life Stage, in situ reporter) PMID:30567997
- ife-3: (Nematoda Life Stage, expression assay) PMID:32079657; (embryo Ce, in situ reporter) PMID:31147388; 1 more
- pad-1: (larva Ce, in situ reporter) PMID:15338614; (adult Ce, in situ reporter) PMID:15338614; 1 more
- appg-1: (larva Ce, in situ reporter) PMID:15338614; (adult Ce, in situ reporter) PMID:15338614
- apm-3: (Nematoda Life Stage, in situ reporter) PMID:27151641; (adult Ce, in situ reporter) PMID:15338614; 1 more
- tag-96: (larva Ce, in situ reporter) PMID:15338614
- ins-8: (fully-elongated embryo Ce, in situ reporter) PMID:11274053; (L3 larva Ce, in situ reporter) PMID:11274053; 4 more
- clc-1: (Nematoda Life Stage, immunohistochemistry) PMID:12814550
- sec-5: (Nematoda Life Stage, in situ reporter) PMID:25102190; (adult Ce, in situ reporter) PMID:15338614; 1 more
- sox-2: (larva Ce, in situ reporter) PMID:23586691; (larva Ce, in situ reporter) PMID:15338614; 2 more
- zfp-1 (Zinc finger protein zfp-1): (L2 larva Ce, in situ reporter) PMID:11997343; (L3 larva Ce, in situ reporter) PMID:11997343; 8 more
- his-60: (bean embryo Ce, in situ reporter) PMID:11997343; (enclosing embryo Ce, in situ reporter) PMID:11997343; 3 more
- C07D8.6: (adult Ce, RNA in situ) PMID:16854972
- ztf-26 (C2H2-type domain-containing protein): (larva Ce, in situ reporter) PMID:23586691; (adult Ce, in situ reporter) PMID:23586691
- swan-1: (fully-elongated embryo Ce, in situ reporter) PMID:16980389; (adult Ce, in situ reporter) PMID:16980389; 9 more
- T08B2.11: (adult Ce, in situ reporter) PMID:17244357; (L1 larva Ce, in situ reporter) PMID:17244357; 4 more
- wht-6: (larva Ce, in situ reporter) PMID:15338614; (adult Ce, in situ reporter) PMID:15338614
- moag-4: (Nematoda Life Stage, in situ reporter) PMID:20723760
- pes-1: (L4 larva Ce, in situ reporter) PMID:21177963; (L1 larva Ce, in situ reporter) PMID:23586691; 3 more
- ZC506.1: (larva Ce, in situ reporter) PMID:15338614; (adult Ce, in situ reporter) PMID:15338614
- zfr-1: (adult Ce, RT-PCR) PMID:21091219
- C38D9.2: (Nematoda Life Stage, in situ reporter) PMID:20430011
- ptr-8: (adult Ce, in situ reporter) PMID:11997343; (L3 larva Ce, in situ reporter) PMID:11997343; 3 more
- arl-3: (Nematoda Life Stage, in situ reporter) PMID:15916950
- nlf-1: (Nematoda Life Stage, in situ reporter) PMID:23522043
- srd-39: (adult Ce, in situ reporter) PMID:15338614; (larva Ce, in situ reporter) PMID:15338614
- ins-21: (L2 larva Ce, in situ reporter) PMID:11274053; (fully-elongated embryo Ce, in situ reporter) PMID:11274053; 4 more
- lim-7: (Nematoda Life Stage, in situ reporter) PMID:22901814; (Nematoda Life Stage, in situ reporter) PMID:16905130; 6 more
- wdr-5.1: (L4 larva Ce, in situ reporter) PMID:17967446; (adult Ce, in situ reporter) PMID:17967446; 6 more
- wdr-23: (Nematoda Life Stage, in situ reporter) PMID:24453991; (Nematoda Life Stage, in situ reporter) PMID:23555279; 4 more
- mpz-1: (Nematoda Life Stage, in situ reporter) PMID:16890216
- Y105C5A.15: (adult Ce, in situ reporter) PMID:11997343; (L4 larva Ce, in situ reporter) PMID:11997343; 1 more
- bet-1: (Nematoda Life Stage, in situ reporter) PMID:20181741; (larva Ce, in situ reporter) PMID:15338614; 1 more
- zipt-16: (larva Ce, in situ reporter) PMID:15338614; (adult Ce, in situ reporter) PMID:15338614
- snr-3: (adult Ce, immunohistochemistry) PMID:12225665; (embryo Ce, immunohistochemistry) PMID:12225665; 1 more
- unc-60: (Nematoda Life Stage, immunohistochemistry) PMID:17684058; (Nematoda Life Stage, immunohistochemistry) PMID:11901171; 19 more
- cpar-1: (Nematoda Life Stage, in situ reporter) PMID:22901814; (Nematoda Life Stage, in situ reporter) PMID:22495302; 1 more
- scd-1: (adult Ce, in situ reporter) PMID:15338614; (larva Ce, in situ reporter) PMID:15338614; 1 more
- aakg-1: (adult Ce, in situ reporter) PMID:15338614; (larva Ce, in situ reporter) PMID:15338614
- mkk-4: (larva Ce, in situ reporter) PMID:15338614; (adult Ce, in situ reporter) PMID:15338614; 1 more
- mrp-4: (adult Ce, in situ reporter) PMID:15338614; (adult Ce, in situ reporter) PMID:16943270; 9 more
- cas-1: (L4 larva Ce, immunohistochemistry) PMID:22623720; (Nematoda Life Stage, immunohistochemistry) PMID:22623720; 7 more
- cex-2: (adult Ce, in situ reporter) PMID:15338614; (larva Ce, in situ reporter) PMID:15338614
- F45F2.9: (adult Ce, in situ reporter) PMID:15338614; (larva Ce, in situ reporter) PMID:15338614
- set-25: (Nematoda Life Stage, in situ reporter) PMID:36125117; (Nematoda Life Stage, expression assay) PMID:30463020; 2 more
- swsn-1: (Nematoda Life Stage, in situ reporter) PMID:22119053; (all stages Ce, in situ reporter) PMID:11030341; 1 more
- rde-12: (Nematoda Life Stage, in situ reporter) PMID:24684930; (Nematoda Life Stage, in situ reporter) PMID:24684931
- mir-253: (L1 larva Ce, RT-PCR) PMID:23599497; (L2 larva Ce, RT-PCR) PMID:23599497; 4 more
- mir-250: (proliferating embryo Ce, in situ reporter) PMID:18981266; (L3 larva Ce, northern) PMID:12672692; 18 more
- K04F10.2: (Nematoda Life Stage, in situ reporter) PMID:26714646; (adult Ce, in situ reporter) PMID:15338614; 1 more
- erl-1: (Nematoda Life Stage, immunohistochemistry) PMID:22269071
- R13H7.2: (adult Ce, in situ reporter) PMID:15338614; (larva Ce, in situ reporter) PMID:15338614
- cpna-2: (adult Ce, in situ reporter) PMID:15338614; (larva Ce, in situ reporter) PMID:15338614
- twk-30: (larva Ce, in situ reporter) PMID:17612406; (L1 larva Ce, in situ reporter) PMID:15723795; 1 more
- srx-12: (adult Ce, in situ reporter) PMID:15338614; (larva Ce, in situ reporter) PMID:15338614
- fog-2: (Nematoda Life Stage, immunohistochemistry) PMID:11076749; (postembryonic Ce, immunohistochemistry) PMID:11076749
- prps-1: (adult Ce, in situ reporter) PMID:15338614; (larva Ce, in situ reporter) PMID:15338614
- dsb-1: (Nematoda Life Stage, immunohistochemistry) PMID:23990794; (Nematoda Life Stage, immunohistochemistry) PMID:23950729
- pqbp-1.2 (pseudo): (L1 larva Ce, in situ reporter) PMID:15734735; (L3 larva Ce, in situ reporter) PMID:15734735; 3 more
- srx-9: (larva Ce, in situ reporter) PMID:15338614
- wrt-3: (3-fold embryo Ce, in situ reporter) PMID:10523520; (L4 larva Ce, in situ reporter) PMID:10523520; 5 more
- cln-3.2: (adult Ce, in situ reporter) PMID:15338614; (larva Ce, in situ reporter) PMID:15338614
- trx-1: (Nematoda Life Stage, in situ reporter) PMID:16387300; (L4 larva Ce, in situ reporter) PMID:16387300; 14 more
- ifta-2: (Nematoda Life Stage, in situ reporter) PMID:16968739
- ceh-31: (adult Ce, in situ reporter) PMID:15338614; (adult Ce, in situ reporter) PMID:17244357; 7 more
- aspm-1: (embryo Ce, in situ reporter) PMID:11997343; (Nematoda Life Stage, immunohistochemistry) PMID:19219036
- acs-20: (adult Ce, in situ reporter) PMID:15338614; (larva Ce, in situ reporter) PMID:15338614; 1 more
- lon-8: (adult Ce, in situ reporter) PMID:17374156; (comma embryo Ce, in situ reporter) PMID:17374156; 8 more
- tni-1: (L4 larva Ce, RNA in situ) PMID:14747334; (comma embryo Ce, in situ reporter) PMID:15743415; 14 more
- snfc-5: (Nematoda Life Stage, in situ reporter) PMID:22901814
- emc-2: (adult Ce, in situ reporter) PMID:21611156; (adult Ce, in situ reporter) PMID:15338614; 3 more
- exoc-7: (L4 larva Ce, in situ reporter) PMID:22389680; (L2 larva Ce, in situ reporter) PMID:22389680; 4 more
- eif-3.L: (adult Ce, in situ reporter) PMID:15338614; (larva Ce, in situ reporter) PMID:15338614
- dapk-1: (adult Ce, in situ reporter) PMID:15338614; (larva Ce, in situ reporter) PMID:15338614
- rab-11.1 (Ras-related protein rab-11.1): (Nematoda Life Stage, in situ reporter) PMID:17704769; (Nematoda Life Stage, in situ reporter) PMID:18765566; 3 more
- inx-13: (3-fold embryo Ce, in situ reporter) PMID:19621339; (adult Ce, in situ reporter) PMID:15338614; 5 more
- ztf-18: (adult Ce, in situ reporter) PMID:11997343; (adult Ce, in situ reporter) PMID:17244357; 11 more
- peli-1: (adult Ce, in situ reporter) PMID:15338614; (larva Ce, in situ reporter) PMID:15338614
- parp-2 (Poly): (L4 larva Ce, northern) PMID:12145714; (embryo Ce, northern) PMID:12145714; 1 more
- acn-1: (L4 larva Ce, in situ reporter) PMID:16122351; (L4 larva Ce, in situ reporter) PMID:14559923; 10 more
- pept-2: (all stages Ce, RT-PCR) PMID:9601088
- elc-2: (Nematoda Life Stage, in situ reporter) PMID:22901814
- C27C12.3: (adult Ce, RNA in situ) PMID:16854972
- pqn-21: (L4 larva Ce, in situ reporter) PMID:11997343; (adult Ce, in situ reporter) PMID:11997343; 4 more
- skr-7: (L2 larva Ce, in situ reporter) PMID:16254074; (L2 larva Ce, in situ reporter) PMID:11864566; 4 more
- F57A10.2: (adult Ce, RNA in situ) PMID:16854972
- gex-2: (Nematoda Life Stage, immunohistochemistry) PMID:11877381; (embryo Ce, immunohistochemistry) PMID:11877381
- tiar-2: (Nematoda Life Stage, in situ reporter) PMID:25061667; (Nematoda Life Stage, in situ reporter) PMID:31378567
- lgl-1: (Nematoda Life Stage, in situ reporter) PMID:21041363; (Nematoda Life Stage, in situ reporter) PMID:20579886; 4 more
- C50C3.5: (larva Ce, in situ reporter) PMID:15338614; (adult Ce, in situ reporter) PMID:15338614
- unc-37: (L3 larva Ce, in situ reporter) PMID:20431118; (larva Ce, in situ reporter) PMID:15338614; 8 more
- rpn-7: (larva Ce, in situ reporter) PMID:15338614; (adult Ce, in situ reporter) PMID:15338614
- egg-3 (Protein tyrosine phosphatase-like protein egg-3): (Nematoda Life Stage, in situ reporter) PMID:17869112; (Nematoda Life Stage, immunohistochemistry) PMID:17869113; 1 more
- mel-46 (ATP-dependent RNA helicase;Helicase C-terminal domain-containing protein): (embryo Ce, immunohistochemistry) PMID:19534797; (adult Ce, immunohistochemistry) PMID:19534797; 5 more
- col-10: (adult Ce, expression assay) PMID:2983191; (L4 larva Ce, expression assay) PMID:2983191; 2 more
- K07F5.15: (Nematoda Life Stage, in situ reporter) PMID:21611156
- igdb-2: (Nematoda Life Stage, in situ reporter) PMID:28803967; (L3 larva Ce, in situ reporter) PMID:11997343; 4 more
- nhr-221: (Nematoda Life Stage, in situ reporter) PMID:22901814
- mecr-1: (adult Ce, in situ reporter) PMID:15338614; (larva Ce, in situ reporter) PMID:15338614
- sulp-4: (Nematoda Life Stage, in situ reporter) PMID:15814591
- viln-1 (HP domain-containing protein): (larva Ce, in situ reporter) PMID:15338614; (L2 larva Ce, in situ reporter) PMID:11997343; 3 more
- ima-1: (all stages Ce, northern) PMID:11311162; (embryo Ce, immunohistochemistry) PMID:11311162; 2 more
- lev-10: (Nematoda Life Stage, immunohistochemistry) PMID:15457263
- F53H1.4: (adult Ce, RNA in situ) PMID:16854972
- M18.3: (Nematoda Life Stage, in situ reporter) PMID:21611156
- strt-10 (START domain-containing protein 10): (larva Ce, in situ reporter) PMID:15338614; (adult Ce, in situ reporter) PMID:15338614
- spcs-2: (Nematoda Life Stage, in situ reporter) PMID:21611156
- hsp-16.20: (L4 larva Ce, in situ reporter) PMID:12606046; (L2 larva Ce, in situ reporter) PMID:12606046; 4 more
- ifta-1: (adult Ce, in situ reporter) PMID:15338614; (Nematoda Life Stage, in situ reporter) PMID:17021254; 1 more
- prx-6: (adult Ce, in situ reporter) PMID:15338614; (embryo Ce, northern); 6 more
- eif-1: (Nematoda Life Stage, in situ reporter) PMID:31775035; (adult Ce, in situ reporter) PMID:20855569; 2 more
- vit-5: (larva Ce, in situ reporter) PMID:15338614; (adult Ce, in situ reporter) PMID:15338614
- nos-2: (1-cell embryo Ce, immunohistochemistry) PMID:10518502; (Nematoda Life Stage, immunohistochemistry) PMID:10518502; 4 more
- lsy-6: (3-fold embryo Ce, in situ reporter) PMID:23201143; (L4 larva Ce, in situ reporter) PMID:23201143; 8 more
- ccch-1: (Nematoda Life Stage, in situ reporter) PMID:21611156; (larva Ce, in situ reporter) PMID:21611156; 3 more
- stip-1: (adult Ce, RT-PCR) PMID:17289020; (dauer larva Ce, RT-PCR) PMID:17289020; 5 more
- sca-1: (embryo Ce, in situ reporter) PMID:11559701; (Nematoda Life Stage, in situ reporter) PMID:11559701; 6 more
- gadr-1: (Nematoda Life Stage, immunohistochemistry) PMID:21527776; (embryo Ce, immunohistochemistry) PMID:21527776
- sre-21: (larva Ce, in situ reporter) PMID:15338614; (adult Ce, in situ reporter) PMID:15338614
- R12E2.7: (L2 larva Ce, in situ reporter) PMID:11997343; (L1 larva Ce, in situ reporter) PMID:11997343; 5 more
- sygl-1: (Nematoda Life Stage, expression assay) PMID:29232700
- K08B12.1: (L2 larva Ce, in situ reporter) PMID:19543383; (L4 larva Ce, in situ reporter) PMID:19543383; 4 more
- D2007.2: (larva Ce, in situ reporter) PMID:15338614; (adult Ce, in situ reporter) PMID:15338614
- zig-1: (postembryonic Ce, in situ reporter) PMID:11809975
- ncl-1: (embryo Ce, immunohistochemistry) PMID:9508766; (adult Ce, in situ reporter) PMID:15338614; 3 more
- mop-25.2: (Nematoda Life Stage, in situ reporter) PMID:17676955
- kin-1: (larva Ce, in situ reporter) PMID:15338614; (embryo Ce, western) PMID:16806821; 1 more
- srsx-18: (L4 larva Ce, in situ reporter) PMID:22991463
- nhr-275: (Nematoda Life Stage, in situ reporter) PMID:22901814
- cccp-1: (Nematoda Life Stage, in situ reporter) PMID:24698274
- nhr-21: (Nematoda Life Stage, in situ reporter) PMID:22901814
- tbb-4: (Nematoda Life Stage, in situ reporter) PMID:20421600; (Nematoda Life Stage, in situ reporter) PMID:18316409; 3 more
- trim-21: (Nematoda Life Stage, in situ reporter) PMID:35929733
- ubq-2: (embryo Ce, northern) PMID:7556908; (L3 larva Ce, in situ reporter) PMID:7556908; 12 more
- F26A3.7: (L4 larva Ce, in situ reporter) PMID:17244357; (L3 larva Ce, in situ reporter) PMID:17244357; 4 more
- sod-5: (L1 arrest Ce, in situ reporter) PMID:30514845; (dauer larva Ce, in situ reporter) PMID:19056880
- tmed-10: (adult Ce, in situ reporter) PMID:15338614; (larva Ce, in situ reporter) PMID:15338614
- fbl-1: (L4 larva Ce, in situ reporter) PMID:16120639; (L4 larva Ce, in situ reporter) PMID:15556863; 13 more
- nfya-1: (Nematoda Life Stage, RNA in situ) PMID:15704008; (adult Ce, in situ reporter) PMID:17244357; 16 more
- syx-4: (Nematoda Life Stage, immunohistochemistry) PMID:10421575; (Nematoda Life Stage, immunohistochemistry) PMID:18765566; 3 more
- npp-19: (larva Ce, in situ reporter) PMID:15338614; (adult Ce, in situ reporter) PMID:15338614; 2 more
- pdf-1: (adult Ce, in situ reporter) PMID:19686386; (L2 larva Ce, in situ reporter) PMID:19686386; 4 more
- ttm-5: (larva Ce, in situ reporter) PMID:15338614; (adult Ce, in situ reporter) PMID:15338614
- sra-1 (Serpentine receptor class alpha-1): (adult Ce, in situ reporter) PMID:7585938
- nhr-12: (Nematoda Life Stage, in situ reporter) PMID:22901814
- dnc-3: (Nematoda Life Stage, in situ reporter) PMID:20964796; (Nematoda Life Stage, immunohistochemistry) PMID:20964796
- hlh-3: (L3 larva Ce, expression assay) PMID:29553368; (Nematoda Life Stage, in situ reporter) PMID:18586090
- col-180: (adult Ce, in situ reporter) PMID:11997343; (L4 larva Ce, in situ reporter) PMID:11997343; 3 more
- dnj-11: (larva Ce, in situ reporter) PMID:15338614; (Nematoda Life Stage, in situ reporter) PMID:18399720; 7 more
- glt-3: (fully-elongated embryo Ce, in situ reporter) PMID:17681948; (L3 larva Ce, in situ reporter) PMID:17681948; 5 more
- gst-7: (adult Ce, RNA in situ) PMID:16854972
- tps-1: (larva Ce, in situ reporter) PMID:15338614; (adult Ce, in situ reporter) PMID:15338614
- mrps-23: (adult Ce, in situ reporter) PMID:15338614; (larva Ce, in situ reporter) PMID:15338614
- dpl-1: (Nematoda Life Stage, in situ reporter) PMID:22901814; (adult Ce, RNA in situ) PMID:16854972; 2 more
- gos-28: (L1 larva Ce, in situ reporter) PMID:19624756; (L4 larva Ce, in situ reporter) PMID:19624756; 6 more
- F33H2.3: (adult Ce, in situ reporter) PMID:15338614; (larva Ce, in situ reporter) PMID:15338614
- aap-1: (L1 larva Ce, in situ reporter) PMID:12393910; (embryo Ce, in situ reporter) PMID:12393910; 4 more
- wrt-5: (L2 larva Ce, in situ reporter) PMID:10523520; (L1 larva Ce, in situ reporter) PMID:10523520; 4 more
- vms-1: (Nematoda Life Stage, in situ reporter) PMID:21070972; (L4 larva Ce, in situ reporter) PMID:21070972; 5 more
- trhr-1: (adult Ce, in situ reporter) PMID:15338614; (larva Ce, in situ reporter) PMID:15338614
- pal-1: (gastrulating embryo Ce, immunohistochemistry) PMID:8861906; (2-cell embryo Ce, RNA in situ) PMID:8861906; 7 more
- lgc-38: (adult Ce, in situ reporter) PMID:15338614; (larva Ce, in situ reporter) PMID:15338614
- nhr-206: (embryo Ce, RT-PCR) PMID:20460175; (adult Ce, in situ reporter) PMID:20460175; 20 more
- sas-1: (Nematoda Life Stage, immunohistochemistry) PMID:25412110
- inx-2: (embryo Ce, immunohistochemistry) PMID:12064609; (adult Ce, in situ reporter) PMID:19621339; 2 more
- din-1: (3-fold embryo Ce, in situ reporter) PMID:15314028; (adult Ce, in situ reporter) PMID:11997343; 16 more
- stg-1: (Nematoda Life Stage, in situ reporter) PMID:16818875; (Nematoda Life Stage, in situ reporter) PMID:18817737
- eya-1: (adult Ce, in situ reporter) PMID:15338614; (fully-elongated embryo Ce, in situ reporter) PMID:16154558; 3 more
- mapk-15: (Nematoda Life Stage, in situ reporter) PMID:28842414; (Nematoda Life Stage, in situ reporter) PMID:28745435; 2 more
- col-129: (adult Ce, in situ reporter) PMID:15338614; (larva Ce, in situ reporter) PMID:15338614
- dhrr-1: (L4 larva Ce, in situ reporter) PMID:7581455; (adult Ce, in situ reporter) PMID:7581455; 3 more
- gpd-4: (L2 larva Ce, northern) PMID:2716055; (adult Ce, RNA in situ) PMID:16854972; 4 more

Structure: C. elegans anatomical entity
An anatomical entity of the nematode Caenorhabditis elegans.
Identifier: WBbt:0000100
Child terms with annotated genes: Cell (4923); Functional system (5725); Anatomy (5205); Nucleus (8)
